Organism: Rattus norvegicus
Source: miEAA, miRWalk GO mature

microRNAs (7):
rno-miR-16-5p rno-miR-146a-5p rno-miR-15b-5p rno-miR-1-3p rno-miR-18a-5p rno-miR-29a-3p rno-let-7a-5p

microRNA set: GO0001658 branching involved in ureteric bud morphogenesis
